Organism: Candida tropicalis MYA-3404
Source: Gene Ontology annotations
Aspect: molecular function
Evidence codes: IEA electronic annotation

Genes annotated directly (2):
- UTR2 (Utr2p): enables, IEA
- CRH11 (transglycosylase): enables, IEA

Further genes annotated to more specific terms (46):
CHT1, CWH41, MNS1, CTRG_06099, HEX1, BGL2, CTRG_02224, CTRG_01440, FPG1, GDB1, DFG5, CTRG_04304, CHT3, AMS1, OGG1, CTRG_05924, ENG1, GLC3, NTH1, CTRG_04659, CTRG_00832, EXG2, ROT2, MP65, SPR1,
CTRG_05925, CRH12, NGS1, KRE6, MAL2, CTRG_06142, CTRG_00464, ATC1, GCA2, XOG1, CTRG_00031, SGA1, CTRG_01837, CHT4, CTRG_00162, DCW1, CTRG_02132, CTRG_05704, ACF2, CHT2, SUN41

GO term: hydrolase activity, acting on glycosyl bonds
Catalysis of the hydrolysis of any glycosyl bond.
Identifier: GO:0016798
Synonyms: glycosidase activity
Parent terms: is a hydrolase activity
Child terms with annotated genes: hydrolase activity, hydrolyzing O-glycosyl compounds (43); hydrolase activity, hydrolyzing N-glycosyl compounds (5)
